# Gusacitinib

Organism: Homo sapiens
Source: Probes & Drugs

Targets (5):
- JAK3 (Janus kinase 3): inhibitor; biochemical pActivity 8.3; drug target
- TYK2 (tyrosine kinase 2): inhibitor; biochemical pActivity 8.3; drug target
- SYK (spleen associated tyrosine kinase): inhibitor; biochemical pActivity 8.0
- JAK2 (Janus kinase 2): inhibitor; biochemical pActivity 8.3; drug target
- JAK1 (Janus kinase 1): inhibitor; biochemical pActivity 8.3; drug target
